Disease: peptic ulcer disease
Species: Caenorhabditis elegans
Database: Alliance of Genome Resources disease annotations
Description: Ulcer that occurs in the regions of the GASTROINTESTINAL TRACT which come into contact with GASTRIC JUICE containing PEPSIN and GASTRIC ACID. It occurs when there are defects in the MUCOSA barrier. The common forms of peptic ulcers are associated with HELICOBACTER PYLORI and the consumption of nonsteroidal anti-inflammatory drugs (NSAIDS).
Identifier: DOID:750
Synonyms: acute peptic ulcer with hemorrhage; acute peptic ulcer with hemorrhage and perforation; acute peptic ulcer without hemorrhage and without perforation; gastroduodenal ulcer; gastroduodenal ulcers; marginal ulcer
Parent terms: is a duodenum disease; is a stomach disease; is a Ulcer
Child terms with annotated genes: Zollinger-Ellison syndrome (2); gastric ulcer (28); peptic esophagitis (7); duodenal ulcer (4)
Evidence codes: IEA electronic annotation

Associated genes (39):
- cyp-23A1 (CYtochrome P450 family): implicated via orthology, IEA based on CYP2C19 (Hsa)
- cyp-33A1 (CYtochrome P450 family): implicated via orthology, IEA based on CYP2C19 (Hsa)
- cyp-33B1 (CYtochrome P450 family): implicated via orthology, IEA based on CYP2C19 (Hsa)
- cyp-33C1 (CYtochrome P450 family): implicated via orthology, IEA based on CYP2C19 (Hsa)
- cyp-33C11 (CYtochrome P450 family): implicated via orthology, IEA based on CYP2C19 (Hsa)
- cyp-33C12 (CYtochrome P450 family): implicated via orthology, IEA based on CYP2C19 (Hsa)
- cyp-33C2 (CYtochrome P450 family): implicated via orthology, IEA based on CYP2C19 (Hsa)
- cyp-33C3 (CYtochrome P450 family): implicated via orthology, IEA based on CYP2C19 (Hsa)
- cyp-33C4 (CYtochrome P450 family): implicated via orthology, IEA based on CYP2C19 (Hsa)
- cyp-33C5 (CYtochrome P450 family): implicated via orthology, IEA based on CYP2C19 (Hsa)
- cyp-33C6 (CYtochrome P450 family): implicated via orthology, IEA based on CYP2C19 (Hsa)
- cyp-33C7 (CYtochrome P450 family): implicated via orthology, IEA based on CYP2C19 (Hsa)
- cyp-33C8 (CYtochrome P450 family): implicated via orthology, IEA based on CYP2C19 (Hsa)
- cyp-33C9 (CYtochrome P450 family): implicated via orthology, IEA based on CYP2C19 (Hsa)
- cyp-33D1 (CYtochrome P450 family): implicated via orthology, IEA based on CYP2C19 (Hsa)
- cyp-33D3 (CYtochrome P450 family): implicated via orthology, IEA based on CYP2C19 (Hsa)
- cyp-33E1 (CYtochrome P450 family): implicated via orthology, IEA based on CYP2C19 (Hsa)
- cyp-33E2 (CYtochrome P450 family): implicated via orthology, IEA based on CYP2C19 (Hsa)
- cyp-34A1 (CYtochrome P450 family): implicated via orthology, IEA based on CYP2C19 (Hsa)
- cyp-34A10 (CYtochrome P450 family): implicated via orthology, IEA based on CYP2C19 (Hsa)
- cyp-34A2 (CYtochrome P450 family): implicated via orthology, IEA based on CYP2C19 (Hsa)
- cyp-34A5 (CYtochrome P450 family): implicated via orthology, IEA based on CYP2C19 (Hsa)
- cyp-34A6 (CYtochrome P450 family): implicated via orthology, IEA based on CYP2C19 (Hsa)
- cyp-34A7 (CYtochrome P450 family): implicated via orthology, IEA based on CYP2C19 (Hsa)
- cyp-34A8 (CYtochrome P450 family): implicated via orthology, IEA based on CYP2C19 (Hsa)
- cyp-34A9 (CYtochrome P450 family): implicated via orthology, IEA based on CYP2C19 (Hsa)
- cyp-35A1 (CYtochrome P450 family): implicated via orthology, IEA based on CYP2C19 (Hsa)
- cyp-35A2 (CYtochrome P450 family): implicated via orthology, IEA based on CYP2C19 (Hsa)
- cyp-35A3 (CYtochrome P450 family): implicated via orthology, IEA based on CYP2C19 (Hsa)
- cyp-35A4 (CYtochrome P450 family): implicated via orthology, IEA based on CYP2C19 (Hsa)
- cyp-35A5 (CYtochrome P450 family): implicated via orthology, IEA based on CYP2C19 (Hsa)
- cyp-35B1 (CYtochrome P450 family): implicated via orthology, IEA based on CYP2C19 (Hsa)
- cyp-35B2 (CYtochrome P450 family): implicated via orthology, IEA based on CYP2C19 (Hsa)
- cyp-35B3 (CYtochrome P450 family): implicated via orthology, IEA based on CYP2C19 (Hsa)
- cyp-35C1 (CYtochrome P450 family): implicated via orthology, IEA based on CYP2C19 (Hsa)
- cyp-35D1 (putative cytochrome P450 cyp-35D1): implicated via orthology, IEA based on CYP2C19 (Hsa)
- cyp-36A1 (putative cytochrome P450 CYP36A1): implicated via orthology, IEA based on CYP2C19 (Hsa)
- dach-1 (CYtochrome P450 family): implicated via orthology, IEA based on CYP2C19 (Hsa)
- gsr-1 (Glutathione reductase, mitochondrial): marker via orthology, IEA based on Gsr (Rno)

Further genes annotated to more specific terms (41):
- aco-1 (Cytoplasmic aconitate hydratase)
- adah-1 (adenosine deaminase)
- ced-3 (Cell death protein 3 subunit p17)
- ced-9 (Apoptosis regulator ced-9)
- cle-1 (Collagen alpha-1(XVIII) chain;Endostatin domain-containing protein;Fibronectin type-III domain-containing protein)
- cri-2 (Putative metalloproteinase inhibitor tag-225)
- ctl-1 (Catalase-2)
- ctl-2 (Peroxisomal catalase 1)
- ctl-3 (Catalase)
- daf-12 (Nuclear hormone receptor HR3;Nuclear hormone receptor family member daf-12)
- daf-16 (Forkhead box protein O)
- daf-2 (Insulin-like receptor subunit beta;Protein kinase domain-containing protein;receptor protein-tyrosine kinase)
- dbl-1 (Protein dbl-1)
- ensh-1 (Fibrinogen C-terminal domain-containing protein)
- F25D1.3 (Interleukin-17)
- K03B8.6 (uncharacterized protein)
- let-23 (Receptor tyrosine-protein kinase let-23;receptor protein-tyrosine kinase)
- let-756 (Protein let-756)
- mpk-1 (Mitogen-activated protein kinase mpk-1)
- nhr-48 (Nuclear hormone receptor family member nhr-48;Nuclear receptor domain-containing protein)
- ntc-1 (Nematocin)
- ntr-1 (G-protein coupled receptors family 1 profile domain-containing protein;Nematocin receptor 1)
- ntr-2 (Nematocin receptor 2)
- ocr-1 (ANK_REP_REGION domain-containing protein;Ion transport domain-containing protein)
- ocr-4 (Ion transport domain-containing protein)
- osm-9 (Ion transport domain-containing protein)
- pbs-1 (Proteasome subunit beta)
- rme-2 (EGF-like domain-containing protein)
- smf-1 (NRAMP-like transporter smf-1)
- smf-3 (NRAMP-like transporter smf-3)
- srp-2 (Serpin domain-containing protein)
- srp-6 (Serpin domain-containing protein)
- srp-7 (Serpin domain-containing protein)
- srp-8 (Serpin domain-containing protein)
- sta-1 (Signal transducer and activator of transcription 1)
- zig-10 (Ig-like domain-containing protein)
- zmp-2 (Matrix metalloproteinase-B)
- zmp-3 (Matrix metalloproteinase-C)
- zmp-5 (Peptidase metallopeptidase domain-containing protein)
- zmp-6 (Peptidase metallopeptidase domain-containing protein)
- zoo-1 (Tight junction protein ZO-1)
